Organism: Homo sapiens
Source: ChEA3 tissue library, prostate
Content: genes co-expressed with the factor in samples of this tissue

Co-expressed genes (300):
MDM4, POU5F2, NOTCH2NLA, SPATA6L, DIP2C-AS1, CACNB2, FMO5, AGO3, INSYN2A, LHFPL5, ASPA, NBPF9, LCN15, SLFN12L, ELK4, MYSM1, OLA1P3, FRMD4A, EFCAB6, RABGAP1L, CTD-2554C21.2, PDE6A, FAM13C, NPAP1, PFN1P2,
CFL1P1, ZNF233, RP11-453N18.1, MPPED2, CCDC30, PBX1, ZNF37BP, ADH4, ZNF333, MACF1, TMC2, ODF2L, RP11-568K15.1, RP11-226E21.4, IGFL4, FARP1, LRMDA, ERVW-1, NXNL2, SLC14A2, RP11-455G16.1, DRC8, BBIP1, VPS13D, ASH1L,
RP11-646I6.3, FAM221A, DNAH7, KIAA0825, ACSM2A, ZNF439, RAB3B, TIGD1, ZFP14, TEX9, B3GALT2, ZNF493, SBF2, TVP23C, ZNF37A, KLF8, AKR1B15, HELB, ITK, DISC1, AMN1, GK5, CTC-281F24.3, MBD5, TSSC2,
TUT4, TPH2, SLC1A6, POC1B, B4GALNT2, HLA-DQA1, ZNF670-ZNF695, AC109486.1, ARHGAP15, CA5B, PAPPA, ZNF26, AL023806.1, NHLRC2, DYNAP, SLC18A1, ANKLE1, RP11-386I23.1, SHC4, CATSPER2, ACOT11, CCDC125, SLC35A3, SANBR, NIBAN3,
AP3B2, ZDHHC15, PRDM7, NOPCHAP1, DELEC1, FRA10AC1, CHP2, AC004813.1, RGR, GALR1, PARP8, PCDHGA8, EFHC1, C12orf76, TESPA1, NPIPB4, SYT2, FGF13, CFAP70, PLEKHA5, RIC3, AL136097.1, CFLAR, ZNF470, ABCA5,
SHPRH, CTD-2311M21.2, ZNF506, LRRN3, ZNF667, C4BPB, ZNF814, DPY19L3, GOLGA2P5, HOOK3, KIR3DX1, INTS6, AF111168.1, CSPG4P12, CACNB4, ABCA9, GADL1, ARHGAP12, ZNF660, C8orf34, ATXN3, RP11-9J18.1, PCCA, KLRD1, ZBTB37,
SZT2, AC000367.1, OR52Y1P, KLHL6, ALG11, PPP5D1P, RPAP2, CAPS2, N4BP2L2, TCAF2, SPATA17, PCDHA4, FAM47E, PLA2R1, CTD-2245F17.3, ZNF587B, LIN28A, ATF7IP2, RC3H1, RP11-551L14.4, ARL17B, RP5-916O11.3, AL596220.1, NEDD4, TTC34,
LPAL2, GABPB2, ABCA6, MACROD2, RP11-308D16.2, ACSM2B, DDI2, FBXL20, LTO1, EYS, ARID1B, ZNF33A, AP4S1, BMS1P1, PRDM5, RP11-111M22.2, ZNF33B, RP5-1000K24.2, CATSPERG, POLN, GSG1, ZNF519, GTF2IP7, SLC27A5, BCO2,
FAM227A, MAGI2, ECHDC2, HLA-L, GTF2IRD2, SMG1, ZNF891, PARP11, WTIP, ZNF280D, SCART1, AKT3, LINC02898, RP11-176H8.1, RP11-437B10.1, CECR7, RP11-10O17.1, PXYLP1, STK33, TBC1D12, EPC1, AC008072.1, SYT15, CLN5, DDHD1,
LRP2BP, ALPK1, HTN3, PTCHD1, TSPAN19, UNC80, HTRA4, RP11-15J10.8, TATDN1P1, SMG1P7, AC073333.1, PGBD2, SMAD2, CYB5R4, CDKL3, ICA1L, RBM47, MPV17L, PDE3B, RP3-406A7.5, ADGRE2, DNHD1, FAM241A, USP6NL, TSPAN10,
C2CD3, PSMG4, IGSF6, KYNU, TET1, RP11-484L7.2, CCDC122, NECTIN4-AS1, ZNF224, RORA, WHAMMP2, ZNF200, FSIP2, DPY19L2P2, HTN1, ZBTB20, CDKL5, REV3L, KATNAL2, MYORG, RYR3, TTC7B, AC092881.1, HYKK, CYB5R5,
RGPD5, GCC2, CRACR2A, PPP1R12B, FAM186A, ZNF562, NKTR, SCIN, LRRTM2, TBCK, CTCFL, SFT2D2, RP11-504P24.3, AKAP19, BEST3, CCDC148, SLC25A16, TRDMT1, ZNF587, KCND3, KCNE4, TET2, PATJ, FRK, SULT1C5P

Transcription factor: ESRRG (estrogen related receptor gamma)
